Organism: Canis lupus familiaris
Source: Gene Ontology annotations
Aspect: biological process
Evidence codes: IEA electronic annotation

Genes annotated directly (2):
- IMPA2: involved in, IEA
- IMPA1: involved in, IEA

GO term: inositol biosynthetic process
The chemical reactions and pathways resulting in the formation of inositol, 1,2,3,4,5,6-cyclohexanehexol, a growth factor for animals and microorganisms.
Identifier: GO:0006021
Synonyms: inositol anabolism; inositol biosynthesis; inositol formation; inositol synthesis; vitamin Bh biosynthesis; vitamin Bh biosynthetic process
Parent terms: is a inositol metabolic process; is a polyol biosynthetic process
